Organism: Homo sapiens
Source: Rat Genome Database disease ontology annotations
Evidence codes: IAGP association of genotype and phenotype

Genes annotated directly (1):
- C8B (complement C8 beta chain): IAGP from ClinVar; IAGP from OMIM; IAGP from ClinVar PMID:17576681; 3 more

Disease: type II complement component 8 deficiency
A complement deficiency that is characterized by deficiency of the beta subunit of complement protein 8, which causes increased susceptibility to recurrent bacterial infections, especially to Neisseria meningitidis, and has material basis in autosomal recessive inheritance of mutation in the C8B gene, which produces the beta subunit of complement component 8 important in forming membrane attack complexes.
Identifier: DOID:0060302
Synonyms: C8B deficiency; C8 BETA DEFICIENCY; C8B-RELATED CONDITION; C8D2; C8 deficiency type II; complement component 8B deficiency
Parent terms: is a hypersensitivity reaction type III disease; is a complement deficiency
